Organism: Homo sapiens
Source: Human Phenotype Ontology gene annotations

Genes with this phenotype in their diseases (2):
- BNIP1 (BCL2 interacting protein 1): spondyloepiphyseal dysplasia, Holling type (OMIM:621345, 1/1)
- COMP (cartilage oligomeric matrix protein): pseudoachondroplasia (OMIM:177170)

Phenotype: Small epiphyses of the phalanges of the hand
Abnormally small size of the epiphyses of the phalanges of the fingers with respect to age-dependent norms.
Identifier: HP:0010236
Synonyms: Small end part of finger bones; Small epiphyses of the fingers
Parent terms: is a Abnormal epiphysis morphology of the phalanges of the hand; is a Small epiphyses
